Organism: Homo sapiens
Source: DisGeNET, curated associations
Class: Mental or Behavioral Dysfunction

Associated genes (30):
- CNR1 (cannabinoid receptor 1): score 0.40; CTD; 1 papers
- COMT (catechol-O-methyltransferase): score 0.40; PSYGENET; 3 papers
- FAAH (fatty acid amide hydrolase): score 0.38; PSYGENET; 3 papers
- AKT1 (AKT serine/threonine kinase 1): score 0.37; CTD; 1 papers
- DRD2 (dopamine receptor D2): score 0.37; PSYGENET; 2 papers
- CNR2 (cannabinoid receptor 2): score 0.33; PSYGENET; 1 papers
- DRD4 (dopamine receptor D4): score 0.33; PSYGENET; 4 papers
- PENK (proenkephalin): score 0.33; PSYGENET; 3 papers
- SLC6A4 (solute carrier family 6 member 4): score 0.33; PSYGENET; 1 papers
- IL1B (interleukin 1 beta): score 0.32; PSYGENET; 1 papers
- ABCB1 (ATP binding cassette subfamily B member 1): score 0.32; CTD; 1 papers
- CALM1 (calmodulin 1): score 0.31; CTD; 1 papers
- CALM2 (calmodulin 2): score 0.31; CTD; 1 papers
- CHRM5 (cholinergic receptor muscarinic 5): score 0.31; PSYGENET; 1 papers
- MAPK14 (mitogen-activated protein kinase 14): score 0.31; PSYGENET; 1 papers
- EGFR (epidermal growth factor receptor): score 0.31; PSYGENET; 1 papers
- HCRT (hypocretin neuropeptide precursor): score 0.31; PSYGENET; 1 papers
- NRG1 (neuregulin 1): score 0.31; PSYGENET; 3 papers
- PDYN (prodynorphin): score 0.31; PSYGENET; 1 papers
- PTGS2 (prostaglandin-endoperoxide synthase 2): score 0.31; PSYGENET; 1 papers
- TP53 (tumor protein p53): score 0.31; PSYGENET; 1 papers
- RGS17 (regulator of G protein signaling 17): score 0.31; PSYGENET; 1 papers
- GAL (galanin and GMAP prepropeptide): score 0.31; PSYGENET; 1 papers
- CAMK2B (calcium/calmodulin dependent protein kinase II beta): score 0.30; CTD; 1 papers
- SCARB1 (scavenger receptor class B member 1): score 0.30; CTD; 1 papers
- ESR1 (estrogen receptor 1): score 0.30; PSYGENET; 1 papers
- FDFT1 (farnesyl-diphosphate farnesyltransferase 1): score 0.30; CTD; 1 papers
- NCAM1 (neural cell adhesion molecule 1): score 0.30; PSYGENET; 1 papers
- APOL2 (apolipoprotein L2): score 0.30; CTD; 1 papers
- GCC1 (GRIP and coiled-coil domain containing 1): score 0.30; CTD; 1 papers

Disease: Marijuana Abuse
UMLS: C0024809
